TGFBR3
Homo sapiens, miEAA, NPInter mature

microRNAs (50):
- hsa-miR-545-3p
- hsa-miR-15b-3p
- hsa-miR-103a-2-5p
- hsa-miR-619-3p
- hsa-miR-4259
- hsa-miR-634
- hsa-miR-578
- hsa-miR-455-3p
- hsa-miR-4458
- hsa-miR-124-3p
- hsa-miR-4279
- hsa-miR-548f-3p
- hsa-miR-627-5p
- hsa-miR-23a-3p
- hsa-miR-3065-3p
- hsa-miR-26b-3p
- hsa-miR-296-3p
- hsa-miR-4500
- hsa-miR-182-3p
- hsa-miR-107
- hsa-miR-664a-3p
- hsa-miR-659-3p
- hsa-miR-1266-5p
- hsa-miR-1229-3p
- hsa-miR-130a-3p
- hsa-miR-548c-3p
- hsa-miR-4310
- hsa-miR-3117-3p
- hsa-miR-497-3p
- hsa-miR-196a-3p
- hsa-miR-548x-3p
- hsa-miR-196b-3p
- hsa-miR-6838-5p
- hsa-miR-340-3p
- hsa-miR-186-3p
- hsa-miR-424-3p
- hsa-miR-548e-3p
- hsa-miR-624-3p
- hsa-miR-23c
- hsa-miR-4273
- hsa-miR-195-3p
- hsa-miR-330-3p
- hsa-miR-15a-3p
- hsa-miR-1246
- hsa-miR-16-1-3p
- hsa-miR-3126-3p
- hsa-miR-548a-3p
- hsa-miR-98-5p
- hsa-miR-101-3p
- hsa-miR-23b-3p
